Organism: Mus musculus
Source: MSigDB 2026.2.Mm, Mammalian Phenotype Ontology

Members (6):
Hmbs, Cpox, Abcg2, Kcna1, Uros, Ireb2

Set: MP_PORPHYRIA
acquired or inherited group of disorders characterized by excessive production of porphyrins or their precursors; if acquired, it results from inhibition of enzymes in the heme metabolic pathway by drugs, toxins or abnormal metabolites
Exact source: MP:0005654
